# T3M4

Organism: Homo sapiens
Source: Harmonizome dataset CCLE Cell Line Gene Expression Profiles
Set type: cell line
Association: gene-cell line associations by differential expression of gene across cell lines
Measurement: gene expression by microarray

A immortal human cell line cell that has the characteristics: Pancreatic adenocarcinoma producing CEA. K-ras activated. Cell growth is slow. (Cell Line Ontology, CLO_0050113)

High expression (267):
RPL5, KRT19P2, LOC100507630, SLC37A2, SLC6A14, SCEL, SLC16A11, GPR153, INS, LOC284080, C3orf49, BANF2, FATE1, MAS1L, ARHGEF16, KRT13, DHRS9, CA7, NECTIN1, TRBV24-1, TP53TG5, TTLL12, CNGA4, PRSS54, FLJ40288,
LOC100131496, IL20, TMEM69, CPLANE2, OR2F1, UNC13D, GNRHR, COX6B2, SPINK7, TXNDC2, CRNN, TEX47, SPATA16, IL3, CACNA1S, DEFB118, POU3F4, TEF, PA2G4, TSPEAR-AS2, GJB6, NUDT12, CLCA4, LINC03122, RPTN,
OR6B1, LIPF, STAB2, CACNB1, BIK, ABHD12B, DEFB119, FERD3L, MAGI1-IT1, CSHL1, APCS, HS3ST1, LILRB5, SLC1A3, CALB1, LORICRIN, CLPS, XAGE3, MAGEA4, RAX2, SPRR2C, SACK1H, LOC401320, LY6D, IGFL1,
CIMAP2, KNCN, KPNA2, SOX7, PM20D1, SLC46A2, KLK13, SERPINA2, CYP2A6, LOC285423, GPHA2, ANGPTL8, KRTAP4-5, SHISA7, KSR1, PTK6, CMA1, APOBEC3A, TECTA, SLC22A6, ART1, CHRNA2, GPR37L1, PPY, SPRR3,
LYPD5, AQP3, SERPINB2, CHRND, BARX2, SPRR1B, ZNF683, PDHA2, FBP2, DNAI1, TNXB, RASSF10, PRR32, GHRL, DKFZP434J0226, SPRR2A, TUBA8, NCR1, LOC286083, FBXO40, NTSR2, DNAH10, GPX3, CFAP73, USH1G,
MMP28, SERPINB13, HAO2, SERPINB3, ANKUB1, BPIFB4, DHRS7C, CHAT, LOC145694, ALOX12, CAST, MYORG, ATP2A2, PGLYRP4, TREML1, KCNA10, CARD6, KRT6A, SSPOP, FLJ25758, SDHD, CD55, COL28A1, PPP2R2A, GREP1,
STAC2, PSCA, PROCA1, RHO, ZBTB20-AS1, LOC100506558, SSH3, RAPGEFL1, PDX1, GJB2, TEKT1, RHD, CYP4F22, OR10A4, SMR3A, RSPH6A, CNTFR, ZMYM1, HSP90AA1, DNM1P46, KLK11, TSPO2, CEACAM7, IL20RB, MPV17L,
CASP5, PHF2P1, CHP2, BASP1-AS1, KLK10, TTI1, HLA-DQB2, ACP4, TUT1, POU4F3, ACOT11, FSCN1, RDH16, LOC100507065, GRM1, PICK1, LOC100128164, AADAC, FRMD3, LOC100506606, NECAP1, SLC16A8, SPATA3, LOC401442, CLDN17,
BHMT, TSGA13, GUSBP1, LINC00319, SPATA31D1, TRIM78P, C1orf116, YBX3, CIMIP2B, H2BC5, FUT5, SHPK, LOC340107, PPL, CATSPERZ, A4GALT, NLRP14, ARHGEF4, ALDH3A1, ACSM1, RSPO4, ANXA1, PROM2, MXD1, SPRR1A,
MUC2, TAAR8, LOC440117, C1orf94, TSPAN16, TNS4, SPATA1, CCER1, BCO2, LOC90834, CARD10, DAB2IP, ZAN, KLHL31, MIB2, LENG9, SACK1C, C1RL-AS1, HNRNPA2B1, TDRD5, SIGLEC1, PRDM9, HCG9, PRB1, TTF2,
IL1A, H2AP, AIMP1, FGF19, ARHGEF15, CEACAM6, LMTK1, RAET1E, SRP72, HJV, TNNT3, FLJ45513, H1-8, IL13, BCL9L, FOXP3, CACNG5

Low expression (255):
C18ORF21 CEP68 YBEY STXBP5L SAMTOR ELP2 SOCS7 ACBD6 COMMD1 ZMAT5 MRM3 PPM1A MZT2B TTC31 UNK DPY19L1P1 LOC653739 HTRA2 LRRC37B TTC3 MOSPD3 FIG4 CTNNA3 RBPJ HDHD2
CMC4 RNF38 PIK3C3 ARL5A ACADSB SNAPC2 MCOLN1 ARMC10 RFX4 CX3CR1 RETREG2 TBCB TMEM198 GRAMD1A NHEJ1 COX8C SLC25A14 PLP1 PSMA7 MOSPD1 LOC100130503 PTH DNAJC27 RFPL3S MEGF8
COA8 DYM SKIDA1 ASMTL RAB9B VPS54 LOC100506388 ELK1 ZNF212 TFEC LPIN1 INPP5E EOLA2 KXD1 DORIP1 RP9P TRIM4 IER3IP1 RPIA LIN37 PLEKHA3 AP4M1 EMD CDK19 EPS15L1
PIAS2 CPXCR1 CYP7A1 RRM2B MAN2B1 STX10 CASD1 DEGS1 NFU1 CSRNP2 AKR7A3 NUP210L ACTR8 ATG16L1 EML4 C19orf53 ZSCAN30 ZNF764 CSNK1G2 SYCP3 CHRAC1 ZNF271P SPECC1L GNAT1 GZMB
CUEDC2 SNRNP27 SOS1 MAGEB18 SMAD2 KDM3A COX7A2L TRPM6 ZSCAN21 HACL1 ENY2 CERS5 HIC1 OR7D2 PIGN TMEM131L DYNC1H1 BCLAF3 ZNF564 GTPBP6 DGUOK FBXL4 LIPJ ZZEF1 PREB
PCDHB7 QDPR SOS2 ULK1 LINC00339 ERCC3 PI4KA LAMTOR2 LOC100287015 FLOT2 TRAPPC5 BUD31 SPATA45 CRBN ZSWIM7 VKORC1 CD99L2 C19orf12 AP1M1 CRLS1 AKAP14 CYTH2 VPS35L SMC6 TXNL1
FRMPD1 NTPCR GNB2 STYXL1 SPMIP10 DCAF4 RBMX2 WDSUB1 NCOA1 SLC12A9 ACTN2 ATP6V1F RBBP7 FGF16 ART3 OAZ2 DHTKD1 NRBP1 C2orf76 TRAPPC8 NKAP CNTD1 MAGED2 BPHL ZRANB3
TENT5C RNF24 BABAM1 PBX3 TRIM62 CXXC1 MALT1 PTTG2 TRRAP TMEM120A KCNB1 LONP1 TM4SF18 NRBF2 ZNF674 C2orf42 HS3ST5 PSMD8 FMC1 CARM1 TSR2 HAUS1 CDS2 STK11 SPAST
PPP1R35 ZNF75D COMMD4 CCDC121 CAPN9 DEFB124 NT5DC3 SPATA22 SNRPB2 DCAF5 MZT2A PLEKHA8P1 SUPT7L LOC440704 ST6GALNAC6 TBC1D25 AKAP7 MSL3 PRKRA EMC9 PRKG1 WDPCP RGS18 DNLZ CEP19
WDR83OS TOR1A KMT2C CNKSR2 PCDH8 DNAJB6 LOC100652911 NT5DC4 MT4 MBD3 SLC22A24 INPP4A POLR2J FAM3A LOC100506530 KCTD6 ZNF627 TCP11L1 ARHGAP15 GNAS-AS1 MDH1 GPR135 SLC25A6 R3HDM1 RNF181
DBI NTAN1 PHKA2 RAB11FIP2 SERPINC1
